# positive regulation of growth factor dependent skeletal muscle satellite cell proliferation

Organism: Rattus norvegicus
Source: Gene Ontology annotations
Aspect: biological process
Evidence codes: IMP mutant phenotype

Any process that activates or increases the frequency, rate or extent of satellite cell proliferation; dependent on specific growth factor activity such as fibroblast growth factors and transforming growth factor beta.

Genes annotated directly (2):
- Jak2 (Janus kinase 2): involved in, IMP PMID:23869758
- Stat3 (signal transducer and activator of transcription 3): involved in, IMP PMID:23869758

Identifier: GO:1902728
Parent terms: is a positive regulation of skeletal muscle satellite cell proliferation
